Phenotype: Neoplasm of the lung
Species: Homo sapiens
Database: Human Phenotype Ontology gene annotations
Description: Tumor of the lung.
Identifier: HP:0100526
Synonyms: Lung tumor; Lung tumour
Parent terms: is a Abnormal lung morphology; is a Neoplasm of the respiratory system
Child terms with annotated genes: Pulmonary lymphangiomyomatosis (3); Small cell lung carcinoma (3); Non-small cell lung carcinoma (23); Neoplasm of the tracheobronchial system (23)

Genes with this phenotype in their diseases (31):
- LMNA (lamin A/C): Atypical Werner syndrome (ORPHA:79474, frequent)
- SLCO2A1 (solute carrier organic anion transporter family member 2A1): Pachydermoperiostosis (ORPHA:2796, occasional)
- CDKN2A (cyclin dependent kinase inhibitor 2A): Li-Fraumeni syndrome (ORPHA:524, very rare)
- TRIM28 (tripartite motif containing 28): Nephroblastoma (ORPHA:654, occasional)
- H19 (H19 imprinted maternally expressed transcript): Nephroblastoma (ORPHA:654, occasional)
- REST (RE1 silencing transcription factor): Nephroblastoma (ORPHA:654, occasional)
- DIS3L2 (DIS3 like 3'-5' exoribonuclease 2): Nephroblastoma (ORPHA:654, occasional)
- TRIP13 (thyroid hormone receptor interactor 13): Nephroblastoma (ORPHA:654, occasional)
- MBTPS2 (membrane bound transcription factor peptidase, site 2): Mutilating palmoplantar keratoderma with periorificial keratotic plaques (ORPHA:659, occasional)
- STAT6 (signal transducer and activator of transcription 6): Solitary fibrous tumor (ORPHA:2126, very rare)
- WT1 (WT1 transcription factor): Desmoplastic small round cell tumor (ORPHA:83469, occasional); Nephroblastoma (ORPHA:654, occasional)
- AKT1 (AKT serine/threonine kinase 1): Proteus syndrome (ORPHA:744, occasional)
- PERP (p53 apoptosis effector related to PMP22): Mutilating palmoplantar keratoderma with periorificial keratotic plaques (ORPHA:659, occasional)
- TP53 (tumor protein p53): Li-Fraumeni syndrome (ORPHA:524, very rare)
- BRCA2 (BRCA2 DNA repair associated): Nephroblastoma (ORPHA:654, occasional)
- POU6F2 (POU class 6 homeobox 2): Nephroblastoma (ORPHA:654, occasional)
- MDM2 (MDM2 proto-oncogene): Li-Fraumeni syndrome (ORPHA:524, very rare)
- COL14A1 (collagen type XIV alpha 1 chain): Punctate palmoplantar keratoderma type 1 (ORPHA:79501, very rare)
- EWSR1 (EWS RNA binding protein 1): Desmoplastic small round cell tumor (ORPHA:83469, occasional)
- CHEK2 (checkpoint kinase 2): Li-Fraumeni syndrome (ORPHA:524, very rare)
- GPC3 (glypican 3): Nephroblastoma (ORPHA:654, occasional)
- STK11 (serine/threonine kinase 11): Peutz-Jeghers syndrome (ORPHA:2869, occasional)
- ZFTA (zinc finger translocation associated): Ependymoma (ORPHA:251636, very rare)
- NOTCH3 (notch receptor 3): Infantile myofibromatosis (ORPHA:2591, frequent)
- TRPV3 (transient receptor potential cation channel subfamily V member 3): Mutilating palmoplantar keratoderma with periorificial keratotic plaques (ORPHA:659, occasional)
- NAB2 (NGFI-A binding protein 2): Solitary fibrous tumor (ORPHA:2126, very rare)
- HPGD (15-hydroxyprostaglandin dehydrogenase): Pachydermoperiostosis (ORPHA:2796, occasional)
- WRN (WRN RecQ like helicase): Werner syndrome (ORPHA:902, occasional)
- PDGFRB (platelet derived growth factor receptor beta): Infantile myofibromatosis (ORPHA:2591, frequent)
- AAGAB (alpha and gamma adaptin binding protein): Punctate palmoplantar keratoderma type 1 (ORPHA:79501, very rare)
- CTR9 (CTR9 component of Paf1/RNA polymerase II complex): Nephroblastoma (ORPHA:654, occasional)

Further genes annotated to more specific terms (35):
- KRAS (KRas proto-oncogene, GTPase)
- TERC (telomerase RNA component)
- MUC5B (mucin 5B, oligomeric mucus/gel-forming)
- CYP2A6 (cytochrome P450 family 2 subfamily A member 6)
- ERBB2 (erb-b2 receptor tyrosine kinase 2)
- PPP2R1B (protein phosphatase 2 scaffold subunit Abeta)
- ERCC6 (ERCC excision repair 6, chromatin remodeling factor)
- SFTPA2 (surfactant protein A2)
- CTNNB1 (catenin beta 1)
- APC2 (APC regulator of Wnt signaling pathway 2)
- NDUFAF6 (NADH:ubiquinone oxidoreductase complex assembly factor 6)
- KEAP1 (kelch like ECH associated protein 1)
- SLC67A1 (solute carrier family 67 member 1)
- MAP3K8 (mitogen-activated protein kinase kinase kinase 8)
- TSC1 (TSC complex subunit 1)
- COL4A6 (collagen type IV alpha 6 chain)
- PRKAR1A (protein kinase cAMP-dependent type I regulatory subunit alpha)
- ZNRF3 (zinc and ring finger 3)
- IFNG (interferon gamma)
- PRKN (parkin RBR E3 ubiquitin protein ligase)
- IRF1 (interferon regulatory factor 1)
- FASLG (Fas ligand)
- RB1 (RB transcriptional corepressor 1)
- SFTPC (surfactant protein C)
- TSC2 (TSC complex subunit 2)
- BRAF (B-Raf proto-oncogene, serine/threonine kinase)
- PIK3CA (phosphatidylinositol-4,5-bisphosphate 3-kinase catalytic subunit alpha)
- CASP8 (caspase 8)
- NSD1 (nuclear receptor binding SET domain protein 1)
- EGFR (epidermal growth factor receptor)
- SPRED1 (sprouty related EVH1 domain containing 1)
- TERT (telomerase reverse transcriptase)
- COL4A5 (collagen type IV alpha 5 chain)
- BAP1 (BRCA1 associated deubiquitinase 1)
- DICER1 (dicer 1, ribonuclease III)
